Organism: Saccharomyces cerevisiae S288C
Source: Gene Ontology annotations
Aspect: biological process
Evidence codes: IDA direct assay

Genes annotated directly (2):
- RAI1 (decapping nuclease): involved in, IDA PMID:25722373
- RAT1 (ssRNA exonuclease RAT1): involved in, IDA PMID:25722373

Complexes and other annotated entities (1):
- RAT1-RAI1 RNA polymerase II termination complex: involved in, IDA PMID:25722373

GO term: positive regulation of termination of RNA polymerase II transcription
Any process that activates or increases the frequency, rate or extent of termination of RNA polymerase II transcription.
Identifier: GO:1904595
Synonyms: positive regulation of RNA 3'-end formation by RNA polymerase II; positive regulation of RNA polymerase II transcription termination; positive regulation of transcription termination from Pol II promoter; positive regulation of transcription termination from RNA polymerase II promoter; up regulation of RNA 3'-end formation by RNA polymerase II; up regulation of RNA polymerase II transcription termination
Parent terms: is a positive regulation of termination of DNA-templated transcription; is a regulation of termination of RNA polymerase II transcription
Regulates: positively regulates termination of RNA polymerase II transcription
